PMC3193469__F4
Homo sapiens, Harmonizome dataset PFOCR Pathway Figure Associations 2023

Simplified cartoons illustrating the components of the cullin-RING E3 ligases (CRLs) (Pathway Figure Optical Character Recognition, )

Study: PMC3193469
Link: https://pfocr.wikipathways.org/figures/PMC3193469__F4.html
Set type: pathway

Genes (9):
APC APC2 CDC20 CDH1 CUL1 CUL3 DDB1 RBX1 SKP1
